HIC2
Homo sapiens, Enrichr library BioPlex 2017

Set type: proteins that physically interact with the named protein or belong to its complex
Resource: http://bioplex.hms.harvard.edu/

Genes (10):
- E4F1 (E4F transcription factor 1)
- YY1AP1 (YY1 associated protein 1)
- PRICKLE3 (prickle planar cell polarity protein 3)
- CTBP1 (C-terminal binding protein 1)
- VWA5A (von Willebrand factor A domain containing 5A)
- CALU (calumenin)
- LZTS2 (leucine zipper tumor suppressor 2)
- MCF2L2 (MCF.2 cell line derived transforming sequence-like 2)
- ZNF169 (zinc finger protein 169)
- TBCCD1 (TBCC domain containing 1)
